# dysregulation

Organism: Homo sapiens
Source: Harmonizome dataset GeneRIF Biological Term Annotations
Set type: biological term
Association: gene-biological term associations from literature-supported statements describing functions of genes
Measurement: association by literature curation

Genes (525):
CTNNBIP1, MIR133A2, ACE2, CALM1, CPNE3, GRM5, PLAU, BRAF, AKR1C2, MIR185, PDCD1, RARA, GHSR, ITGA9, CUL7, MTHFR, TNFSF13, PDE4B, PTEN, MEIS2, ATXN2, ACADVL, API5, PANX1, BCL11B,
HAVCR2, DRD4, PTPN14, TRPV3, MIR205, NOS1, CFH, CDR2, CTNNB1, LRBA, AGER, BCL2, GSK3B, KCNJ2, ASMT, KCNMB1, CD40, TGFBR1, FLVCR1, AK1, BTRC, ELN, HGF, TRG, XIST,
NRG1, SMURF2, EZR, SLC11A1, ROBO4, SOCS3, MTNR1B, BDNF, C1QBP, NR3C1, MAFB, SST, MAOB, CTLA4, CEBPB, PRKAR1A, MIAT, CXCR4, MBOAT4, NFKB1, EPAS1, TRD, RYR1, RAC1, MIR224,
CCL3, TIMP1, TCP1, KEAP1, SPEN, TP53, MYD88, CSNK2B, DICER1, AKR1B10, SPARC, IL10, IRF5, CFHR1, MIR9-3, LOXL1, GCLC, OSTM1, MIR27A, APC, HTR1B, TCF12, CDKN2A, IKBKB, LRRK2,
HTR2A, WNT5A, HSPA1A, MSN, CXCL10, GHRL, BAX, ICOS, SDK1, CLU, PCDH10, FBXW7, NOTCH1, MIR34A, IL1R1, DPP4, KAT5, ZKSCAN3, AVP, JUN, PPARG, MECP2, CTHRC1, CACNA1C, GRIK5,
CCL2, NAMPT, PRNP, EHMT2, NCF1, ATAD2, GRK3, FOLH1, TGFBI, LARP7, MET, TCL1A, IPMK, PLK1, STAT6, ERBB4, SOX9, MDM2, KCMF1, MIR375, SPINT2, TAGLN3, KDR, TP73, LEP,
FKBP5, MAPK8, TNFSF13B, TIAM1, GATA4, TNFSF4, EGFR, SLC6A4, MIR182, MIR1-1, TBX21, PPARGC1A, MAPK3, DYRK1A, MIR125B1, ATM, GATA3, MAPK1, PAX2, KRAS, HSPBP1, CAPN1, PPARA, HLA-G, TPH2,
MIR133B, YAP1, APLN, MIR199A1, KRT18, HMGA1, IRS2, ADAMTSL2, NPPC, MYC, ID3, SLC26A3, CCNA1, DNMT1, ALK, EGR1, MIR155, SQSTM1, ID1, TP63, PHLPP1, KIT, HOMER1, MIR93, IRS1,
AAAS, TLX3, GPER1, TNF, ERBB2, KCNC4, YWHAE, KRT20, CD14, NR3C2, CEBPA, MIR20A, CREB1, FBXW8, PHOX2B, MCL1, NPM1, ZFP36L2, FBLN7, ACO1, PSTPIP2, MLH1, PARK7, TCF3, CDK6,
FOS, PODXL, MIR221, CORIN, APP, RCC2, FLI1, C1GALT1C1, IL1RN, MACC1, BCL2L1, TGFB1, JADE1, CDH1, MIR200A, PGF, SREBF2, JAG1, SOD1, STAT3, GAS6, NLRP3, INSIG1, ACE, MIF,
HCRT, TWIST1, CES1, CD5L, SNCA, SBK1, FOXP3, CIDEA, GSX2, GATA1, CD274, PADI4, LYN, ATP2A2, CD1D, CTSB, HTR7, IL6, GFI1, TICAM1, TGFBR2, PSEN1, PPARD, UNC5B, SREBF1,
CTSS, HRAS, SIRT1, NAA10, HTR1A, BACE1, MIR133A1, LETM1, SOST, NCOA3, COMT, VDR, GRIN3A, BECN1, BLK, APOE, LMBR1, TDO2, RACK1, MIR195, ARF6, E2F1, SAT1, DKK1, AKT1,
IREB2, MPG, HTN3, PRKD1, HNF4A, PRKAR2B, OXT, ADAM17, NCAM1, MIR150, IGF1R, IL6R, SP1, CALHM1, AKT3, NFE2L1, IL19, FASN, MIR186, PRSS1, BCAR1, CTDSPL, RPS6KB1, RBP4, KMT2A,
CD44, RDX, FOXP1, MIR200C, NKX2-5, FOXG1, SLC1A3, CRTAP, IFNG, IL7R, GZMB, PRKACA, MAPT, MIR183, TIMP3, CALD1, DMPK, MAPRE1, TARDBP, CNR1, PTPN11, IL18, PEBP1, HMCN1, SLC1A2,
ST14, FABP4, SPI1, RYR2, CDH5, DROSHA, FLT1, CACNA1S, CD28, CD24, PLA2G2A, ENAH, EWSR1, HAMP, ERCC2, MIR200B, MIR9-2, ADK, MIR143, PRKCE, TOR1A, PRF1, MIR145, AURKA, KDM1A,
CUL1, HOTAIR, GYS1, SIX1, POU4F1, SOCS1, TMPRSS2, MIR452, BMP4, PIK3CA, SPINT1, DLX5, BIRC5, EPHB2, NFE2L2, ROR2, RPS6KB2, RUNX1T1, TNFRSF1A, VIM, IL32, G6PD, APOC3, ENC1, SMAD4,
AHSG, MMP20, AXIN1, PROP1, WT1, MIR146A, KRT7, SOCS2, NUMB, GPSM2, SLIT2, PKM, IL7, FGF7, TNNT3, CDKN1B, CD8A, HIF1A, CCL3L1, MIR124-1, MITF, PPARGC1B, HTT, RUNX1, TSC2,
IL33, FKBP4, EZH2, IGFALS, POLI, C3, CTSD, CNR2, CRYAB, CCNE1, SEMA3A, TLR2, SRRM2, LMO2, PKP4, CARM1, ARHGAP36, CCND2, ATP2A1, PIK3IP1, PTPRJ, INS, DPAGT1, GLI1, SELENOP,
MTOR, TRPV1, MIR210, CTRC, STAT1, NTN1, DUSP4, PRMT6, FAS, MIR101-1, CCL3L3, NCOA2, UTP14C, MEF2D, DRD5, RBBP7, MIR222, RAB39B, HSF1, IGFBP3, YY1, ANAPC7, VEGFA, CDK4, EGR2,
MYCN, VENTX, BMI1, BAK1, CCND1, MIR451A, PAGE4, TSC1, MIR32, HSP90AA1, ADAM19, CNTNAP2, LCN2, DLX6, MMP9, ANXA1, UGT1A, MIR101-2, PTGS2, USP18, MIR34C, AANAT, OPRD1, RXRA, NSD2,
NOS3, GJA1, LHX6, THRA, HMGA2, CFL1, FLCN, IL1B, TLR4, MIR21, ABCA1, GC, IL17A, TRIM37, ADIPOQ, VHL, AR, PIK3CG, MYBPH, IL27, NR2E1, NTRK2, ANGPT1, SRC, AIRE
